Organism: Homo sapiens
Source: Human Phenotype Ontology gene annotations

Genes with this phenotype in their diseases (2):
- FRAS1 (Fraser extracellular matrix complex subunit 1): Fraser syndrome 1 (OMIM:219000, 2/3)
- ZFPM2 (zinc finger protein, FOG family member 2): diaphragmatic hernia 3 (OMIM:610187, 1/1)

Phenotype: Pulmonary hyperplasia
Pulmonary Hyperplasia is an absolute increase in the number of alveoli, which are mildly enlarged. Pulmonary hyperplasia has been also referred to as polyalveolar lobe and type 3 cystic adenomatoid malformation.
Identifier: HP:6001258
Parent terms: is a Abnormal lung morphology
